Organism: Mus musculus
Source: Gene Ontology annotations
Aspect: biological process
Evidence codes: IBA biological aspect of ancestor; IDA direct assay; IEA electronic annotation; IGI genetic interaction; IMP mutant phenotype; ISO sequence orthology; ISS sequence or structural similarity; NAS non-traceable author statement; TAS traceable author statement

Genes annotated directly (71):
- Rev3l (REV3 like, DNA directed polymerase zeta catalytic subunit): acts upstream of or within, IMP PMID:11884603 | involved in, IEA
- Trp53bp1 (transformation related protein 53 binding protein 1): acts upstream of or within, IDA PMID:15364958
- Rad51 (RAD51 recombinase): involved in, TAS PMID:10422536; TAS PMID:8816780; IEA
- Xpc (xeroderma pigmentosum, complementation group C): acts upstream of or within, IMP PMID:12555660
- Ercc4: acts upstream of or within, IMP (occurs in fibroblast; occurs in embryo) PMID:14729965 | involved in, IEA; ISO
- Usp45 (ubiquitin specific petidase 45): acts upstream of or within, ISO PMID:25538220 | involved in, IBA
- Topbp1 (topoisomerase (DNA) II binding protein 1): involved in, NAS PMID:22369660
- Apex1 (apurinic/apyrimidinic endonuclease 1): involved in, IEA; ISS; ISO
- Polg2 (polymerase (DNA directed), gamma 2, accessory subunit): acts upstream of or within, TAS PMID:10666468
- Rad51c (RAD51 paralog C): involved in, IEA; ISS; ISO
- Rfc3 (replication factor C (activator 1) 3): involved in, IBA; IEA
- Pwwp3a: involved in, ISS; IBA; IEA; ISO
- Chd1l (chromodomain helicase DNA binding protein 1-like): acts upstream of or within, ISO | involved in, IEA; ISO
- Bard1 (BRCA1 associated RING domain 1): involved in, NAS PMID:22369660; IBA
- Msh2 (mutS homolog 2): acts upstream of or within, IMP PMID:12687013 | involved in, IEA; ISO
- Hspa1a (heat shock protein family A (Hsp70) member 1A): acts upstream of or within, IMP PMID:14701760
- Nabp2 (nucleic acid binding protein 2): involved in, IMP (happens during mitotic S phase) PMID:25589350; ISS; IEA; ISO
- Xpa (xeroderma pigmentosum, complementation group A): acts upstream of or within, IMP PMID:11950998; IMP (occurs in T cell) PMID:9661901 | involved in, IEA; ISO
- Xrn2 (5'-3' exoribonuclease 2): involved in, NAS PMID:7885830
- Fan1 (FANCD2/FANCI-associated nuclease 1): involved in, IEA; ISS; ISO
- Hpf1 (histone PARylation factor 1): acts upstream of or within, ISO | involved in, IEA; ISO
- Parp2 (poly (ADP-ribose) polymerase family, member 2): acts upstream of or within, TAS PMID:12065591; ISO | involved in, IEA; ISO
- Tdp1 (tyrosyl-DNA phosphodiesterase 1): acts upstream of or within, IMP (occurs in fibroblast) PMID:21390131 | involved in, IEA; IBA; ISO
- Polk (polymerase (DNA directed), kappa): acts upstream of or within, IMP PMID:12555660 | involved in, IEA; ISS; ISO
- Fancl (Fanconi anemia, complementation group L): involved in, ISS; IBA; IEA; ISO
- Uvrag (UV radiation resistance associated gene): involved in, IMP PMID:22542840; IEA; ISO
- Atm (ataxia telangiectasia mutated): acts upstream of or within, IMP PMID:11679583; IDA PMID:15364958; IMP PMID:15542845 | involved in, IEA
- Fmr1 (fragile X messenger ribonucleoprotein 1): involved in, IDA PMID:24813610; IEA; ISO
- Psme4 (proteasome (prosome, macropain) activator subunit 4): involved in, IMP PMID:23706739
- Nsmce3 (NSE3 homolog, SMC5-SMC6 complex component): involved in, ISS; ISO
- Ercc1: acts upstream of or within, IMP (occurs in male germ cell; occurs in testis) PMID:12466203; ISO PMID:25538220 | involved in, IEA
- Ercc6: acts upstream of or within, IMP PMID:10806208; IGI with Ogg1 (occurs in liver) PMID:12447686; IGI with Ogg1 (occurs in metanephros) PMID:12447686; IGI with Ogg1 (occurs in spleen) PMID:12447686; 1 more | involved in, IEA; ISO
- Ogg1 (8-oxoguanine DNA-glycosylase 1): acts upstream of or within, IMP PMID:11532868; IGI with Ercc6 (occurs in liver) PMID:12447686; IGI with Ercc6 (occurs in metanephros) PMID:12447686; IGI with Ercc6 (occurs in spleen) PMID:12447686; 4 more | involved in, IEA
- Nthl1 (nth (endonuclease III)-like 1 (E.coli)): acts upstream of or within, TAS PMID:12200441 | involved in, IEA
- Usp3 (ubiquitin specific peptidase 3): involved in, IBA; IEA; ISO
- Xrcc1: acts upstream of or within, IMP (occurs in CNS neuron (sensu Vertebrata); occurs in cerebellum) PMID:19633665 | involved in, IEA
- Chek1 (checkpoint kinase 1): acts upstream of or within, IDA PMID:15364958 | involved in, IEA; ISO
- Mutyh (mutY DNA glycosylase): acts upstream of or within, TAS PMID:12200441 | involved in, IEA
- Fen1 (flap structure specific endonuclease 1): acts upstream of or within, IMP PMID:12861020 | involved in, IBA
- Zranb3 (zinc finger, RAN-binding domain containing 3): involved in, ISS; IBA; IEA; ISO
- Ung (uracil DNA glycosylase): acts upstream of or within, TAS PMID:10871356 | involved in, IEA
- Parp1 (poly (ADP-ribose) polymerase family, member 1): acts upstream of or within, TAS PMID:12065591; ISO | involved in, IDA PMID:22736760; ISO
- Mgmt (O-6-methylguanine-DNA methyltransferase): acts upstream of or within, IMP PMID:13679151 | involved in, IEA; IBA
- Aplf (aprataxin and PNKP like factor): acts upstream of or within, ISO | involved in, IEA; ISO
- Mlh1 (mutL homolog 1): acts upstream of or within, IMP PMID:13679151; IMP PMID:15480418
- Neil1 (nei endonuclease VIII-like 1 (E. coli)): acts upstream of or within, IDA PMID:12200441 | involved in, IEA
- Zmpste24 (zinc metallopeptidase, STE24): acts upstream of or within, IMP PMID:15980864; IGI with Hdac9 PMID:21746928; IMP PMID:21746928
- Blm (Bloom syndrome, RecQ like helicase): acts upstream of or within, IDA PMID:15364958 | involved in, IEA
- Brip1 (BRCA1 interacting protein C-terminal helicase 1): involved in, NAS PMID:22369660; IEA
- Trp53 (transformation related protein 53): acts upstream of or within, IGI with Endod1 PMID:35606358
- Rrm2b (ribonucleotide reductase M2 B (TP53 inducible)): acts upstream of or within, IMP PMID:12858174 | involved in, IEA; ISO
- Atr (ataxia telangiectasia and Rad3 related): acts upstream of or within, IDA PMID:15364958 | involved in, IEA
- Ticrr (TOPBP1-interacting checkpoint and replication regulator): involved in, ISS
- Ube2a (ubiquitin-conjugating enzyme E2A): involved in, IBA; ISO
- Prkdc (protein kinase, DNA activated, catalytic polypeptide): acts upstream of or within, ISO | involved in, IEA
- Mus81 (MUS81 structure-specific endonuclease subunit): acts upstream of or within, ISO PMID:11741546 | involved in, IEA; ISO
- Brca1 (breast cancer 1, early onset): involved in, NAS PMID:22369660; IEA
- Kmt5b (lysine methyltransferase 5B): involved in, ISS; ISO
- Ercc2: acts upstream of or within, IMP PMID:11950998
- Hdac9 (histone deacetylase 9): acts upstream of or within, IGI with Zmpste24 PMID:21746928
- Lig1 (ligase I, DNA, ATP-dependent): acts upstream of or within, IMP (occurs in fibroblast) PMID:21390131 | involved in, ISO
- Ube2b (ubiquitin-conjugating enzyme E2B): involved in, IBA; IEA; ISO
- Lig4 (ligase IV, DNA, ATP-dependent): acts upstream of or within, IMP PMID:11779495; IMP (occurs in fibroblast) PMID:21390131 | involved in, IEA
- Vcp (valosin containing protein): involved in, ISS
- H2ax (H2A.X variant histone): acts upstream of or within, IMP PMID:11934988; IDA PMID:15364958
- Inip (INTS3 and NABP interacting protein): involved in, IEA; ISS; IBA; ISO
- Ercc5: acts upstream of or within, IMP PMID:15082767
- Pms2: acts upstream of or within, IMP (occurs in T cell) PMID:15480418
- Cenps (centromere protein S): involved in, ISS; IEA
- Polq (polymerase (DNA directed), theta): acts upstream of or within, IMP PMID:12663541; IGI with Atm PMID:15542845; IMP PMID:15542845
- Endod1 (endonuclease domain containing 1): acts upstream of or within, IGI with Trp53 PMID:35606358

Genes annotated directly: involved in, IEA (51):
Alkbh2, Apex2, Brca2, Brcc3, Brcc3dc, Cenpx, Dclre1a, Dmap1, Dmc1, Dntt, Eepd1, Eme1, Eme2, Fancd2, Fanci, Fancm, Gtf2h2, Hmces, Hmgb1, Hus1, Kif22, Lig3, Mbd4, Nbn, Neil3,
Nsmce1, Parp3, Pif1, Polb, Pole, Polh, Poli, Poll, Polm, Rad18, Rad51b, Rad51d, Rad52, Rbbp8, Recql, Rev1, Rfc1, Rpa2, Rtel1, Slx1b, Sprtn, Trex1, Trex2, Uimc1, Wrn,
Wrnip1

Genes annotated directly: involved in, ISS; IEA; ISO (15):
Nme3 Nop53 Upf1 Nabp1 Zbtb1 Adprs Smarca5 Npm1 Ints3 Park7 Recql5 Kmt5c Hinfp Zfp668 Ube2t

Genes annotated directly: involved in, IBA (20):
- Atrip (ATR interacting protein)
- Ddb1 (damage specific DNA binding protein 1)
- Dot1l (DOT1 like histone lysine methyltransferase)
- Ep400 (E1A binding protein p400)
- Ercc6l
- Hltf (helicase-like transcription factor)
- Mad2l2 (MAD2 mitotic arrest deficient-like 2)
- Mnat1 (menage a trois 1)
- Rad1 (RAD1 checkpoint DNA exonuclease)
- Rfc2 (replication factor C (activator 1) 2)
- Rfc4 (replication factor C (activator 1) 4)
- Rfc5 (replication factor C (activator 1) 5)
- Rmi2 (RecQ mediated genome instability 2)
- Rnf4 (ring finger protein 4)
- Smarcal1 (SNF2 related chromatin remodeling ATPase like 1)
- Timeless (timeless circadian clock 1)
- Top3a (topoisomerase (DNA) III alpha)
- Top3b (topoisomerase (DNA) III beta)
- Ttf2 (transcription termination factor, RNA polymerase II)
- Wdhd1 (WD repeat and HMG-box DNA binding protein 1)

Genes annotated directly: involved in, IEA; ISO (19):
Slx4, Macroh2a1, Rexo4, Chrna4, Rad50, Ercc3, Rps3, Xrcc3, Bach1, Alkbh1, Rpa3, Fbh1, Msh6, Pnkp, Rrm1, Xrcc2, Trim28, Rrm2, Rpa1

Genes annotated directly: involved in, ISO (4):
- Msh3 (mutS homolog 3)
- Nscme3l (NSE3 homolog, SMC5-SMC6 complex component like)
- Pola1 (polymerase (DNA directed), alpha 1)
- Smug1 (single-strand selective monofunctional uracil DNA glycosylase)

Genes annotated directly: involved in, IEA; IBA (8):
- Rad9a (RAD9 checkpoint clamp component A)
- Eid3 (EP300 interacting inhibitor of differentiation 3)
- Ino80 (INO80 complex subunit)
- Nsmce4a (NSE4 homolog A, SMC5-SMC6 complex component)
- Rad9b (RAD9 checkpoint clamp component B)
- Ddb2 (damage specific DNA binding protein 2)
- Rad17 (RAD17 checkpoint clamp loader component)
- Alkbh3 (alkB homolog 3, alpha-ketoglutarate-dependent dioxygenase)

Genes annotated directly: acts upstream of or within, ISO (4):
Spindoc, Banf1, Asf1a, Rpain

Shown not to apply (3):
- Pola1 : involved in, ISS
- Lig1 : acts upstream of or within, IMP PMID:11896201
- Ankle1 (ankyrin repeat and LEM domain containing 1)

Complexes and other annotated entities (1):
- BRCA1-B complex: involved in, NAS PMID:22369660

Further genes annotated to more specific terms (227):
Terb1 Setd2 Iffo1 Polg Ube2v2 Usp47 Morf4l1 Cdca5 Wdr48 Dcaf1 Dtx3l Tdp2 Terb2 Fignl1 Sirt6 Cdc45 Ufl1 Pold4 Rnf168 Rad21l Gen1 Rnaseh2a Sirt1 Rnaseh2b Pias1
Mlh3 Rad54l Elof1 Smarcad1 Rnf126 Mms22l Hmgn1 Majin Mapk8 Hus1b Msh5 Hrob Ube2n Rad51ap1 Rfwd3 Peli1 Helq Rad54b Lmna Rad21 Firrm Dclre1b Aunip Fam111a Rbx1
Tex264 Cul4b Rad23a Dyrk1a Mre11a Aste1 Smc6 Zcwpw1 Bivm Kmt5a Crebbp Brd9 Neurl4 Zmynd8 Exd2 Faap20 Fto Recql4 Poln Otud4 Marf1 Hells Gins4 Polr2i Kat5
Actr5 Rhno1 Spata22 4930447C04Rik Actr8 Ascc3 Tonsl Eya3 Rec8 Zfyve26 Chd4 Spidr Gcna Xab2 Mta1 Exo5 Ap5s1 Ddx1 Dna2 Hsf2bp Setmar Cdc7 Meioc Psmd14 Meiob
Usp7 Cdkn2d Kdm2a Kash5 Mpg Eya1 Tnp1 Hmga2 Exo1 Nipbl Sem1 Yy1 Gins2 Htatsf1 Sfr1 Trip13 Abraxas1 Nsmce2 Mcm5 Babam1 Mcm2 Pold1 H2ac25 Rmi1 Pms1
Mgme1 Gtf2h5 Whr1 Hmga1 Samhd1 Rnf8 Ankle1 Xrcc5 Nhej1 Prmt1 Zswim7 Huwe1 Mcm4 Rbl2 Mcm3 Fancc Ggn Mcm8 Csnk2a2 Plk1 Cyren E2f4 Chchd4 Ercc6l2 Sycp3
Tex12 Dclre1c Swi5 Faap24 Csnk2a1 Babam2 Sycp1 Vcpip1 Smchd1 Mcm6 Rnf169 Kdm4d Pcna Paxx Chek2 Fancf Rnf138 Usp9x Cnot12 Brme1 Esco2 Trpc2 Zgrf1 Rnaseh2c Swsap1
Mcmdc2 Zbtb7a Setx Neil2 Xrcc4 Gtf2h3 Primpol Pold3 Ercc8 C1qbp Spo11 Tdg Bend2 Cul4a Apbb1 Prpf19 Rad23b Fancb Msh4 Ppp4c Epc1 Smc2 Mbtd1 Mpnd Cetn2
Gtf2h1 Traip Ap5z1 Faap100 Skp2 Ppp1ca Sfpq Palb2 Uvssa Smc5 Mcm9 Parp9 Commd1 Fancg Mcm7 Aptx Gfi1 Mc1r Smc4 Prdm9 Pogz Xrcc6 Fanca Gtf2h4 Fance
Nucks1 Morc2b

GO term: DNA repair
The process of restoring DNA after damage. Genomes are subject to damage by chemical and physical agents in the environment (e.g. UV and ionizing radiations, chemical mutagens, fungal and bacterial toxins, etc.) and by free radicals or alkylating agents endogenously generated in metabolism. DNA is also damaged because of errors during its replication. A variety of different DNA repair pathways have been reported that include direct reversal, base excision repair, nucleotide excision repair, photoreactivation, bypass, double-strand break repair pathway, and mismatch repair pathway.
Identifier: GO:0006281
Parent terms: is a DNA metabolic process; is a DNA damage response
Child terms with annotated genes: single strand break repair (15); recombinational repair (132); DNA synthesis involved in DNA repair (19); base-excision repair (47); nucleotide-excision repair (53); pyrimidine dimer repair (8); mismatch repair (22); double-strand break repair (229); DNA alkylation repair (8); interstrand cross-link repair (40); mitochondrial DNA repair (8); DNA replication proofreading (3); UV-damage excision repair (15); guanine deglycation (1); protein-DNA covalent cross-linking repair (9)
